Organism: Mus musculus
Source: miEAA, GO Annotations indirect mature

microRNAs (24):
mmu-let-7a-5p, mmu-let-7c-5p, mmu-miR-1198-5p, mmu-miR-125b-5p, mmu-miR-1b-5p, mmu-miR-218-5p, mmu-miR-26a-5p, mmu-miR-3074-5p, mmu-miR-324-3p, mmu-miR-329-3p, mmu-miR-340-5p, mmu-miR-362-3p, mmu-miR-370-3p, mmu-miR-377-3p, mmu-miR-383-5p, mmu-miR-466f-3p, mmu-miR-466i-3p, mmu-miR-466m-3p, mmu-miR-466o-3p, mmu-miR-615-5p, mmu-miR-717, mmu-miR-743a-3p, mmu-miR-743b-3p, mmu-miR-9-5p

microRNA set: RNA 3'-end processing (GO:0031123)
